Relations of Homo sapiens CLEC2D in curated interaction databases, through Pathway Commons

CLEC2D interacts with ABCA2 (BioGRID) [PMID 33961781]; ABCB6 (IntAct/BioGRID) [PMID 28514442, 33961781]; ABCB7 (BioGRID) [PMID 33961781]; ABCB8 (IntAct/BioGRID) [PMID 28514442, 33961781]; ACTB (IntAct/BioGRID) [PMID 28514442]; ADGRE5 (BioGRID) [PMID 33961781]; ADGRF1 (BioGRID) [PMID 33961781]; ADGRL1 (IntAct/BioGRID) [PMID 28514442, 33961781]; ADGRL3 (IntAct/BioGRID) [PMID 28514442]; ADIPOQ (IntAct/BioGRID) [PMID 32296183]; AGPAT2 (BioGRID) [PMID 33961781]; AGPAT4 (BioGRID) [PMID 33961781]; AHCTF1 (BioGRID) [PMID 33961781]; ARFGEF1 (BioGRID) [PMID 33961781]; ARFGEF2 (BioGRID) [PMID 33961781]; ARFGEF3 (IntAct/BioGRID) [PMID 28514442, 33961781]; ARV1 (IntAct/BioGRID) [PMID 28514442, 33961781]; ATF6 (IntAct/BioGRID) [PMID 28514442]; ATF6B (IntAct/BioGRID) [PMID 28514442]; ATP12A (IntAct/BioGRID) [PMID 28514442, 33961781]; ATP1A3 (BioGRID) [PMID 33961781]; ATP2A3 (BioGRID) [PMID 33961781]; ATP2B1 (BioGRID) [PMID 33961781]; ATP2C1 (BioGRID) [PMID 33961781]; ATP6V0C (IntAct/BioGRID) [PMID 32296183].
CLEC2D interacts with ATP7A (IntAct/BioGRID) [PMID 28514442, 33961781]; ATP7B (IntAct/BioGRID) [PMID 28514442, 33961781]; ATP8B2 (IntAct/BioGRID) [PMID 28514442, 33961781]; B3GALT5 (IntAct/BioGRID) [PMID 32296183]; B3GAT3 (BioGRID) [PMID 33961781]; BACE2 (IntAct/BioGRID) [PMID 28514442, 33961781]; BRICD5 (IntAct/BioGRID) [PMID 32296183]; C17orf75 (IntAct/BioGRID) [PMID 28514442]; CANX (IntAct/BioGRID) [PMID 28514442, 33961781]; CD68 (IntAct/BioGRID) [PMID 32296183]; CDS2 (BioGRID) [PMID 33961781]; CHPT1 (IntAct/BioGRID) [PMID 28514442, 33961781]; CLDN19 (IntAct/BioGRID) [PMID 32296183]; CLDN2 (IntAct/BioGRID) [PMID 32296183]; CLEC2A (IntAct/BioGRID) [PMID 32296183]; CLRN2 (IntAct/BioGRID) [PMID 32296183]; CLSTN3 (BioGRID) [PMID 33961781]; CNNM2 (BioGRID) [PMID 33961781]; CNNM3 (BioGRID) [PMID 33961781]; CNNM4 (BioGRID) [PMID 33961781]; CNTNAP3 (IntAct/BioGRID) [PMID 28514442, 33961781]; COLEC12 (IntAct/BioGRID) [PMID 28514442, 33961781]; CXCL9 (IntAct/BioGRID) [PMID 32296183]; DEFB121 (IntAct/BioGRID) [PMID 32296183]; DERL2 (BioGRID) [PMID 33961781].
CLEC2D interacts with DIPK1A (IntAct/BioGRID) [PMID 28514442, 33961781]; DNAJC1 (IntAct/BioGRID) [PMID 28514442, 33961781]; DOP1B (BioGRID) [PMID 33961781]; DYNC2LI1 (IntAct/BioGRID) [PMID 28514442, 33961781]; ECEL1 (IntAct/BioGRID) [PMID 28514442, 33961781]; ENTPD8 (IntAct/BioGRID) [PMID 32296183]; ENTREP3 (IntAct/BioGRID) [PMID 28514442, 33961781]; ERLEC1 (BioGRID) [PMID 33961781]; ERMP1 (IntAct/BioGRID) [PMID 32296183, 33961781]; ESYT2 (BioGRID) [PMID 33961781]; EVI5L (IntAct/BioGRID) [PMID 28514442, 33961781]; FAM131B (BioGRID) [PMID 28514442, 33961781]; FAM234A (BioGRID) [PMID 33961781]; FAM3C (IntAct/BioGRID) [PMID 28514442, 32296183]; FAM8A1 (IntAct/BioGRID) [PMID 28514442, 33961781]; FANCI (BioGRID) [PMID 33961781]; FANCL (IntAct/BioGRID) [PMID 28514442, 33961781]; FASTKD1 (IntAct/BioGRID) [PMID 28514442, 33961781]; FASTKD3 (BioGRID) [PMID 33961781]; FNDC3A (IntAct/BioGRID) [PMID 28514442, 33961781]; FNDC9 (IntAct/BioGRID) [PMID 32296183]; FRMD5 (IntAct/BioGRID) [PMID 28514442, 33961781]; FZD2 (BioGRID) [PMID 33961781]; GALNT11 (BioGRID) [PMID 33961781]; GAS6 (IntAct/BioGRID) [PMID 28514442].
CLEC2D interacts with GGCX (BioGRID) [PMID 33961781]; GGT7 (BioGRID) [PMID 33961781]; GLRB (IntAct/BioGRID) [PMID 28514442, 33961781]; GP1BB (IntAct/BioGRID) [PMID 28514442, 33961781]; GPR107 (BioGRID) [PMID 33961781]; GPR42 (IntAct/BioGRID) [PMID 32296183]; GPR50 (IntAct/BioGRID) [PMID 28514442, 33961781]; GPR89A (IntAct/BioGRID) [PMID 28514442, 33961781]; GPR89B (BioGRID) [PMID 28514442, 33961781]; GPRC5C (BioGRID) [PMID 33961781]; HEATR1 (BioGRID) [PMID 33961781]; HEATR6 (BioGRID) [PMID 33961781]; HLA-DQB1 (BioGRID) [PMID 33961781]; HLA-DRB3 (BioGRID) [PMID 33961781]; HLA-F (BioGRID) [PMID 33961781]; HNRNPC (IntAct/BioGRID) [PMID 30021884]; IL1RL1 (IntAct/BioGRID) [PMID 32296183]; INTS4 (IntAct/BioGRID) [PMID 28514442, 33961781]; INTS5 (BioGRID) [PMID 33961781]; IPO13 (BioGRID) [PMID 33961781]; IRAK1 (BioGRID) [PMID 33961781]; KCMF1 (BioGRID) [PMID 33961781]; KIAA1586 (IntAct/BioGRID) [PMID 28514442, 33961781]; KLRB1 (IntAct/HPRD) [PMID 14990792, 21572041]; KLRC1 (IntAct/BioGRID) [PMID 32296183].
CLEC2D interacts with KREMEN2 (BioGRID) [PMID 33961781]; LARGE2 (IntAct/BioGRID) [PMID 28514442]; LCLAT1 (IntAct/BioGRID) [PMID 28514442]; LEMD3 (BioGRID) [PMID 33961781]; LEPROTL1 (IntAct/BioGRID) [PMID 32296183]; LMAN2L (BioGRID) [PMID 33961781]; LMBR1 (IntAct/BioGRID) [PMID 28514442, 33961781]; LMBRD2 (BioGRID) [PMID 33961781]; LRRC8E (BioGRID) [PMID 33961781]; LSR (IntAct/BioGRID) [PMID 28514442, 33961781]; METTL9 (IntAct/BioGRID) [PMID 28514442]; MFSD3 (BioGRID) [PMID 33961781]; MOGS (BioGRID) [PMID 33961781]; MPDU1 (BioGRID) [PMID 33961781]; MROH1 (BioGRID) [PMID 33961781]; MSMO1 (BioGRID) [PMID 33961781]; MT-ND5 (IntAct/BioGRID) [PMID 28514442, 33961781]; NARS2 (IntAct/BioGRID) [PMID 28514442]; NETO2 (IntAct/BioGRID) [PMID 28514442, 33961781]; NKG7 (IntAct/BioGRID) [PMID 32296183]; NLRX1 (IntAct/BioGRID) [PMID 28514442]; NTSR1 (BioGRID) [PMID 33961781]; NXPE3 (IntAct/BioGRID) [PMID 28514442, 33961781]; PIGG (BioGRID) [PMID 33961781]; PIGT (BioGRID) [PMID 33961781].
CLEC2D interacts with PLLP (IntAct/BioGRID) [PMID 32296183]; PLN (IntAct/BioGRID) [PMID 32296183]; PLP1 (IntAct/BioGRID) [PMID 32296183]; POMGNT1 (IntAct/BioGRID) [PMID 28514442, 33961781]; PON2 (BioGRID) [PMID 33961781]; POTEE (BioGRID) [PMID 33961781]; PTDSS2 (BioGRID) [PMID 33961781]; PTPRU (IntAct/BioGRID) [PMID 28514442, 33961781]; RHOBTB3 (BioGRID) [PMID 33961781]; RPRM (IntAct/BioGRID) [PMID 32296183]; S1PR1 (IntAct/BioGRID) [PMID 28514442, 33961781]; SCAMP3 (BioGRID) [PMID 33961781]; SCARB1 (BioGRID) [PMID 33961781]; SCNN1A (BioGRID) [PMID 33961781]; SEC22A (IntAct/BioGRID) [PMID 32296183]; SEMA4F (BioGRID) [PMID 33961781]; SGCB (BioGRID) [PMID 33961781]; SHMT2 (IntAct/BioGRID) [PMID 27107012]; SLC16A13 (BioGRID) [PMID 33961781]; SLC19A2 (IntAct/BioGRID) [PMID 28514442, 33961781]; SLC1A3 (BioGRID) [PMID 33961781]; SLC22A18 (IntAct/BioGRID) [PMID 28514442]; SLC22A23 (IntAct/BioGRID) [PMID 28514442, 33961781]; SLC25A15 (BioGRID) [PMID 33961781]; SLC25A19 (BioGRID) [PMID 33961781].
CLEC2D interacts with SLC25A20 (IntAct/BioGRID) [PMID 28514442, 33961781]; SLC25A4 (BioGRID) [PMID 33961781]; SLC25A6 (IntAct/BioGRID) [PMID 28514442, 33961781]; SLC2A8 (IntAct/BioGRID) [PMID 28514442, 33961781]; SLC38A10 (BioGRID) [PMID 33961781]; SLC38A5 (BioGRID) [PMID 33961781]; SLC39A1 (IntAct/BioGRID) [PMID 28514442]; SLC39A10 (BioGRID) [PMID 33961781]; SLC39A11 (IntAct/BioGRID) [PMID 28514442, 33961781]; SLC39A3 (BioGRID) [PMID 33961781]; SLC47A1 (IntAct/BioGRID) [PMID 28514442]; SLC7A11 (BioGRID) [PMID 33961781]; SLC7A3 (IntAct/BioGRID) [PMID 28514442, 33961781]; SLCO4A1 (BioGRID) [PMID 33961781]; SPNS1 (BioGRID) [PMID 33961781]; SPPL2B (BioGRID) [PMID 33961781]; ST3GAL6 (BioGRID) [PMID 33961781]; ST6GALNAC3 (IntAct/BioGRID) [PMID 28514442, 33961781]; STARD3 (IntAct/BioGRID) [PMID 28514442, 33961781]; SUSD1 (IntAct/BioGRID) [PMID 28514442, 33961781]; SV2A (IntAct/BioGRID) [PMID 28514442]; SYT15 (IntAct/BioGRID) [PMID 32296183]; SYT15B (BioGRID) [PMID 32296183]; SYVN1 (BioGRID) [PMID 33961781]; TM4SF18 (IntAct/BioGRID) [PMID 32296183].
CLEC2D interacts with TM9SF1 (IntAct/BioGRID) [PMID 28514442, 33961781]; TM9SF3 (BioGRID) [PMID 33961781]; TM9SF4 (BioGRID) [PMID 33961781]; TMEM120A (IntAct/BioGRID) [PMID 28514442, 33961781]; TMEM120B (IntAct/BioGRID) [PMID 28514442, 33961781]; TMEM131L (BioGRID) [PMID 33961781]; TMEM161A (BioGRID) [PMID 33961781]; TMEM184B (IntAct/BioGRID) [PMID 28514442]; TMEM190 (IntAct/BioGRID) [PMID 32296183]; TMEM30A (BioGRID) [PMID 33961781]; TMEM68 (IntAct/BioGRID) [PMID 28514442]; TMEM80 (IntAct/BioGRID) [PMID 32296183]; TMEM9 (BioGRID) [PMID 33961781]; TMEM9B (IntAct/BioGRID) [PMID 28514442]; TMT1B (BioGRID) [PMID 33961781]; TMX4 (IntAct/BioGRID) [PMID 28514442, 33961781]; TSPAN4 (IntAct/BioGRID) [PMID 32296183]; TUBA1A (BioGRID) [PMID 33961781]; UBE3C (BioGRID) [PMID 33961781]; UBR1 (BioGRID) [PMID 33961781]; UBR2 (BioGRID) [PMID 33961781]; VMP1 (BioGRID) [PMID 33961781]; WFS1 (IntAct) [PMID 32814053]; XYLT2 (IntAct/BioGRID) [PMID 28514442, 33961781].